Compound: dinoprostone
Species: Homo sapiens
Database: DrugCentral

Targets (13):
- CATSPER1 (cation channel sperm associated 1): activator; pEC50 6.3; ion channel
- CATSPER2 (cation channel sperm associated 2): activator; pEC50 6.3; ion channel
- CATSPER3 (cation channel sperm associated 3): activator; pEC50 6.3; ion channel
- CATSPER4 (cation channel sperm associated 4): activator; pEC50 6.3; ion channel
- PTGDR (prostaglandin D2 receptor): agonist; pKi 7; gpcr
- PTGDR2 (prostaglandin D2 receptor 2): agonist; pKi 5.3; gpcr
- PTGER1 (prostaglandin E receptor 1): agonist; mechanism of action; pKi 8.04; gpcr
- PTGER2 (prostaglandin E receptor 2): agonist; mechanism of action; pKi 8.77; gpcr
- PTGER3 (prostaglandin E receptor 3): agonist; mechanism of action; pKi 9.48; gpcr
- PTGER4 (prostaglandin E receptor 4): agonist; mechanism of action; pKi 9.77; gpcr
- PTGFR (prostaglandin F receptor): agonist; pKi 6.9; gpcr
- PTGIR (prostaglandin I2 receptor): pIC50 6.59; gpcr
- TBXA2R (thromboxane A2 receptor): agonist; pKi 4.5; gpcr
